Phenotype: abnormal dendrite morphology
Species: Mus musculus
Database: Mouse Genome Informatics, Mammalian Phenotype annotations of single-gene genotypes
Description: any structural anomaly of the highly branched tree-like process of a neuron that serves as a receptive field and conducts impulses toward the cell body
Identifier: MP:0008143
Synonyms: abnormal dendritic arbor; abnormal dendritic tree
Parent terms: is a abnormal neurite morphology
Child terms with annotated genes: abnormal Purkinje cell dendrite morphology (62); abnormal dendritic spine morphology (114); abnormal dentate gyrus neuron dendrite morphology (7); abnormal motor neuron dendrite morphology (2); abnormal pyramidal neuron dendrite morphology (19); abnormal retina ganglion cell dendrite morphology (2); abnormal dendrite arborization pattern (9)

Genes whose perturbation gives this phenotype (86):
- Camk1g (calcium/calmodulin-dependent protein kinase I gamma): Camk1g<tm1(cre/PGR)Hbto>/Camk1g<tm1(cre/PGR)Hbto> PMID:17553424
- Tuba1a (tubulin, alpha 1A): Tuba1a<Rgsc1736>/Tuba1a<+> PMID:22101068
- Crlf3 (cytokine receptor-like factor 3): Crlf3<em1Gtm>/Crlf3<+> PMID:37712888
- Sorbs2 (sorbin and SH3 domain containing 2): Sorbs2<tm1.2Gfng>/Sorbs2<tm1.2Gfng> PMID:26888934
- Camsap2 (calmodulin regulated spectrin-associated protein family, member 2): Camsap2<tm1Ltm>/Camsap2<tm1Ltm> PMID:30190432
- Svbp (small vasohibin binding protein): Svbp<em1Mjom>/Svbp<em1Mjom> PMID:31363758
- Elp2 (elongator acetyltransferase complex subunit 2): Elp2<em2Bjw>/Elp2<em2Bjw> PMID:33976153
- Kndc1 (kinase non-catalytic C-lobe domain (KIND) containing 1): Kndc1<tm1Mnkm>/Kndc1<tm1Mnkm> PMID:28264072
- Kalrn (kalirin, RhoGEF kinase): Kalrn<tm1.1Npl>/Kalrn<tm1.1Npl> PMID:19020030
- Cd47 (CD47 antigen (Rh-related antigen, integrin-associated signal transducer)): Cd47<tm1Fpl>/Cd47<tm1Fpl> PMID:17135401
- Ube3b (ubiquitin protein ligase E3B): Ube3b<tm1a(EUCOMM)Hmgu>/Ube3b<tm1a(EUCOMM)Hmgu> PMID:30808755
- Chrng (cholinergic receptor, nicotinic, gamma polypeptide): Chrng<tm1Vwi>/Chrng<tm1Vwi> PMID:18226545
- Homer1 (homer scaffolding protein 1): Homer1<tm1Kino>/Homer1<tm1Kino> PMID:19265511
- Apoe (apolipoprotein E): Apoe<tm1Unc>/Apoe<tm1Unc> PMID:15708438
- Eif4h (eukaryotic translation initiation factor 4H): Eif4h<Gt(Ex279)Byg>/Eif4h<Gt(Ex279)Byg> PMID:22234171
- Supt16 (SPT16, facilitates chromatin remodeling subunit): Supt16<em1Hguo>/Supt16<+> PMID:36226587
- Stau1 (staufen double-stranded RNA binding protein 1): Stau1<tm1Apa>/Stau1<tm1Apa> PMID:18922781
- Bdnf (brain derived neurotrophic factor): Bdnf<tm1Flee>/Bdnf<tm1Flee> PMID:17023662; Bdnf<tm1Flee>/Bdnf<+> PMID:17023662; Bdnf<tm1Krj>/Bdnf<tm1Krj> PMID:22492034
- Prkab1 (protein kinase, AMP-activated, beta 1 non-catalytic subunit): Prkab1<Gt(RRR454)Byg>/Prkab1<Gt(RRR454)Byg> PMID:19217427
- Fmr1 (fragile X messenger ribonucleoprotein 1): Fmr1<tm1Cgr>/Y PMID:18093519; Fmr1<tm1Usdn>/Y PMID:21220020
- Dync1li1 (dynein cytoplasmic 1 light intermediate chain 1): Dync1li1<m1Emcf>/Dync1li1<m1Emcf> PMID:21471385
- Sema6a (sema domain, transmembrane domain (TM), and cytoplasmic domain, (semaphorin) 6A): Sema6a<Gt(KST069)Byg>/Sema6a<Gt(KST069)Byg> PMID:24179230
- Mecp2 (methyl CpG binding protein 2): Mecp2<tm1Vnar>/Y PMID:20163734; Mecp2<tm1.1Vnar>/Mecp2<tm1.1Vnar>; Mecp2<tm1.1Meg>/Y PMID:21982370
- Nrn1 (neuritin 1): Nrn1<tm1.2Ndiv>/Nrn1<tm1.2Ndiv> PMID:22190461
- Ube3a (ubiquitin protein ligase E3A): Ube3a<tm1Alb>/Ube3a<+> PMID:17940072
- Mov10 (Mov10 RISC complex RNA helicase): Mov10<Gt(IST13267G7)Tigm>/Mov10<+> PMID:28662698
- Coq9 (coenzyme Q9): Coq9<tm1.1Lcl>/Coq9<tm1.1Lcl> PMID:23255162
- Nos1 (nitric oxide synthase 1, neuronal): Nos1<tm1Plh>/Nos1<tm1Plh> PMID:9852587
- Lrrk2 (leucine-rich repeat kinase 2): Lrrk2<tm1Arte>/Lrrk2<tm1Arte> PMID:23270607
- Trp73 (transformation related protein 73): Trp73<tm1Fmc>/Trp73<tm1Fmc> PMID:22160706; Trp73<tm1Mak>/Trp73<tm1Mak> PMID:22160706
- Sacs (sacsin): Sacs<tm2Bebr>/Sacs<tm2Bebr> PMID:25260547
- Tbc1d24 (TBC1 domain family, member 24): Tbc1d24<tm1b(EUCOMM)Hmgu>/Tbc1d24<+> PMID:30335140
- Tmem59 (transmembrane protein 59): Tmem59<tm1.1Tqw>/Tmem59<tm1.1Tqw> PMID:28058580
- Plxna2 (plexin A2): Plxna2<tm1Hfu>/Plxna2<tm1Hfu> PMID:24179230
- Cc2d1a (coiled-coil and C2 domain containing 1A): Cc2d1a<tm1Bisu>/Cc2d1a<tm1Bisu> PMID:22375002
- Arhgap33 (Rho GTPase activating protein 33): Arhgap33<tm1.1Wbm>/Arhgap33<tm1.1Wbm> PMID:22810622
- Nenf (neuron derived neurotrophic factor): Nenf<tm1Mkga>/Nenf<tm1Mkga> PMID:24058337
- Cul3 (cullin 3): Cul3<em1Limi>/Cul3<+> PMID:33727673
- Camk2a (calcium/calmodulin-dependent protein kinase II alpha): Camk2a<tm2Sva>/Camk2a<tm2Sva> PMID:16875841
- Gria1 (glutamate receptor, ionotropic, AMPA1 (alpha 1)): Gria1<tm2Rlh>/Gria1<tm2Rlh> PMID:18842882
- Actl6b (actin-like 6B): Actl6b<tm1Grc>/Actl6b<tm1Grc> PMID:17920018
- Mirc19: Mirc19<tm1.2Arte>/Mirc19<tm1.2Arte> PMID:23658634
- Grn (granulin): Grn<tm1Blrl>/Grn<tm1Blrl> PMID:22062772
- Mcf2 (mcf.2 transforming sequence): Mcf2<tm1Ehi>/Mcf2<tm1Ehi> PMID:11940671
- Nedd4 (neural precursor cell expressed, developmentally down-regulated 4): Nedd4<tm2Bros>/Nedd4<tm2Bros> PMID:20159449
- Nrp2 (neuropilin 2): Nrp2<tm1.2Mom>/Nrp2<+> PMID:18657176
- Arhgef6 (Rac/Cdc42 guanine nucleotide exchange factor 6): Arhgef6<tm1Kkut>/Y PMID:21989057
- Cntn1 (contactin 1): Cntn1<tm1Brns>/Cntn1<tm1Brns> PMID:10595523
- Pcdh9 (protocadherin 9): Pcdh9<tm1Mjhk>/Pcdh9<tm1Mjhk> PMID:25802080; Pcdh9<tm1Mjhk>/Pcdh9<+> PMID:25802080
- Zdhhc8 (zinc finger, DHHC domain containing 8): Zdhhc8<tm1Kara>/Zdhhc8<tm1Kara> PMID:18836441; Zdhhc8<tm1Kara>/Zdhhc8<+> PMID:18836441
- Marveld1 (MARVEL (membrane-associating) domain containing 1): Marveld1<tm1.2Liy>/Marveld1<tm1.2Liy> PMID:30250269
- Srgap2 (SLIT-ROBO Rho GTPase activating protein 2): Srgap2<Gt(XH102)Byg>/Srgap2<Gt(XH102)Byg> PMID:22559944
- Nsmf (NMDA receptor synaptonuclear signaling and neuronal migration factor): Nsmf<tm1.2Mrkr>/Nsmf<tm1.2Mrkr> PMID:26977770
- Dusp1 (dual specificity phosphatase 1): Dusp1<tm1Brv>/Dusp1<tm1Brv> PMID:20935641
- Caprin1 (cell cycle associated protein 1): Caprin1<tm1Mtok>/Caprin1<tm1Mtok> PMID:20861386
- Spart (spartin): Spart<tm1.1Xen>/Spart<tm1.1Xen> PMID:22619377
- Sez6 (seizure related gene 6): Sez6<tm1.1Sest>/Sez6<tm1.1Sest> PMID:18031681
- Tafa2 (TAFA chemokine like family member 2): Tafa2<tm1Zgwg>/Tafa2<tm1Zgwg> PMID:30137205
- Otc (ornithine transcarbamylase): Otc<spf>/Y PMID:9630607
- Ntrk2 (neurotrophic tyrosine kinase, receptor, type 2): Ntrk2<tm1.1Tes>/Ntrk2<tm1.1Tes> PMID:19158294
- Mapt (microtubule-associated protein tau): Mapt<tm1Hnd>/Mapt<tm1Hnd> PMID:11228161; Mapt<tm1(MAPT)Vln>/Mapt<tm1(MAPT)Vln> PMID:17341679
- Foxp2 (forkhead box P2): Foxp2<tm2.1Woen>/Foxp2<tm2.1Woen> PMID:19490899
- Cav1 (caveolin 1, caveolae protein): Cav1<tm1Mls>/Cav1<tm1Mls> PMID:21203469
- Ehmt1 (euchromatic histone methyltransferase 1): Ehmt1<tm1Yshk>/Ehmt1<+> PMID:23175442
- Brd7 (bromodomain containing 7): Brd7<tm1.2Ligy>/Brd7<tm1.2Ligy> PMID:25721744
- Kidins220 (kinase D-interacting substrate 220): Kidins220<tm1.1Mvc>/Kidins220<+> PMID:19449316; Kidins220<tm1.2Fces>/Kidins220<tm1.2Fces> PMID:22048155
- Jam2 (junction adhesion molecule 2): Jam2<tm1.1(cre)Jrs>/Jam2<tm1.1(cre)Jrs> PMID:29114073
- Del(16Dgcr2-Hira)3Aam: Del(16Dgcr2-Hira)3Aam/+ PMID:18469815; Del(16Dgcr2-Hira)3Aam/+ PMID:18836441
- Septin7 (septin 7): Septin7<tm1Ksh>/Septin7<tm1Ksh> PMID:24113571
- Ywhaz (tyrosine 3-monooxygenase/tryptophan 5-monooxygenase activation protein, zeta polypeptide): Ywhaz<Gt(OST432062)Lex>/Ywhaz<Gt(OST432062)Lex> PMID:22124272
- Scn1a (sodium channel, voltage-gated, type I, alpha): Scn1a<tm1.1Swl>/Scn1a<+> PMID:25725421
- Gprin3 (GPRIN family member 3): Gprin3<em1Sns>/Gprin3<em1Sns> PMID:31363062
- Clstn1 (calsyntenin 1): Clstn1<tm1.1Uge>/Clstn1<tm1.1Uge> PMID:24966372
- Ophn1 (oligophrenin 1): Ophn1<tm1Bill>/Y PMID:17728457
- Dgcr8 (DGCR8, microprocessor complex subunit): Dgcr8<Gt(XH157)Byg>/Dgcr8<+> PMID:18469815
- Ip6k3 (inositol hexaphosphate kinase 3): Ip6k3<tm1.1Snyd>/Ip6k3<tm1.1Snyd> PMID:26245967
- Dpysl2 (dihydropyrimidinase-like 2): Dpysl2<tm1.1Gosh>/Dpysl2<tm1.1Gosh> PMID:22279220
- Kif20b (kinesin family member 20B): Kif20b<magoo>/Kif20b<magoo> PMID:28359322
- Git1 (GIT ArfGAP 1): Git1<tm1Bcb>/Git1<tm1Bcb> PMID:20043896
- Hld (hippocampal lamination defect): Hld/Hld PMID:4044940
- Nedd9 (neural precursor cell expressed, developmentally down-regulated gene 9): Nedd9<tm1.1Mcda>/Nedd9<tm1.1Mcda> PMID:26683084
- Grin3a (glutamate receptor ionotropic, NMDA3A): Grin3a<tm1Nnk>/Grin3a<tm1Nnk> PMID:9620802
- Syngap1 (synaptic Ras GTPase activating protein 1 homolog (rat)): Syngap1<tm1Rlh>/Syngap1<+> PMID:23141534
- Kif21b (kinesin family member 21B): Kif21b<tm2a(KOMP)Wtsi>/Kif21b<tm2a(KOMP)Wtsi> PMID:27117409
- Tsc2 (TSC complex subunit 2): Tsc2<tm1Tno>/Tsc2<+> PMID:25880340
- Rhot1 (ras homolog family member T1): Rhot1<tm1d(EUCOMM)Wtsi>/Rhot1<tm1d(EUCOMM)Wtsi> PMID:27705781

Further genes annotated to more specific terms (155):
Acp2, Adap1, Adcy3, Adnp, Afg3l2, Agtpbp1, Ankfy1, Arcn1, Arf4, Arhgap44, Atm, Atp9a, Atxn1, Bace1, Bbs1, Bbs4, Bbs5, Bcl2l2, Bicd2, C3, Cacna1a, Cadps2, Caln1, Camk4, Ccdc88a,
Ccnd2, Cend1, Cers1, Chmp2b, Cmya5, Cpeb3, Cpeb4, Cpne6, Cpt1c, Csmd3, Cyfip2, Dab2ip, Dact1, Dbn1, Dgkg, Dipk1c, Dlg4, Dlgap2, Dnajc30, Dnm1, Dnm1l, Dpysl5, Elfn1, Fgf13, Filip1,
Foxo6, Frmd5, Ftsj1, Gabrb3, Gas1, Gpr158, Gpr88, Gprasp2, Grid2, Grin2b, Herc2, Hivep2, Hnrnph2, hpc, Inka2, Ireb2, Jade2, Kansl1, Kcnj6, Kctd13, Kdm5c, Kif14, Kif3b, Kif4, Klhl17,
Litchi, Lrfn2, Lrrc7, Lrrtm1, Lrrtm3, Lzts1, Map1a, Map1b, Mapk8ip2, Mdga2, Micu1, Mir501, Mtcl1, Myh10, Myo5a, Myt1l, nd, Nexmif, Npc1, Nptn, Nr1d1, Otud7a, Pak2, Pak3, Phf21b,
Pik3r4, Plaa, pogo, Pogz, Ppara, Prex2, Prickle3, Prkcg, Prmt8, Prss12, Rab39b, Rbfox3, Rem2, Rnf112, Rock2, Rora, Rps6ka3, Rps6ka5, Sctr, Scyl1, Setd1a, Shank2, Shank3, Skor2, Slc12a5,
Slc25a46, Slc39a8, Smc3, Sptbn2, Srcin1, Srgap3, Stk38l, stu, Stub1, Susd4, Tafa5, Tanc1, Thoc2, tip, Tmem108, Tor1a, Trap1, Trpc3, Tspan7, Ugt1a2, Upf3b, Vcp, Vim, Vrk2, Vrk3,
Wdr81, Ythdf1, Zfp212, Zfp423, Zfp804a
